microRNA set: regulation of circadian rhythm (GO:0042752)
Species: Mus musculus
Database: miEAA, GO Annotations indirect mature

microRNAs (181):
mmu-miR-134-5p, mmu-miR-149-5p, mmu-miR-15a-5p, mmu-miR-20b-5p, mmu-miR-1192, mmu-miR-10a-3p, mmu-miR-106a-5p, mmu-miR-696, mmu-miR-3110-5p, mmu-miR-543-3p, mmu-miR-24-3p, mmu-miR-150-5p, mmu-miR-144-3p, mmu-miR-295-3p, mmu-miR-466l-5p, mmu-miR-1195, mmu-miR-187-3p, mmu-miR-101b-3p, mmu-miR-466g, mmu-miR-344d-3p, mmu-miR-3572-3p, mmu-miR-302b-3p, mmu-miR-466a-5p, mmu-miR-129-5p, mmu-miR-297c-5p,
mmu-miR-451a, mmu-miR-511-3p, mmu-miR-292a-5p, mmu-miR-1907, mmu-miR-692, mmu-miR-182-5p, mmu-miR-3057-3p, mmu-miR-130b-3p, mmu-miR-125a-5p, mmu-miR-10a-5p, mmu-miR-27a-3p, mmu-miR-761, mmu-miR-669h-3p, mmu-miR-669m-5p, mmu-miR-223-3p, mmu-miR-155-5p, mmu-miR-384-3p, mmu-miR-20a-5p, mmu-miR-452-3p, mmu-miR-370-3p, mmu-miR-125b-5p, mmu-miR-128-3p, mmu-miR-3473c, mmu-miR-466i-3p, mmu-miR-19a-3p,
mmu-miR-1198-5p, mmu-miR-3065-5p, mmu-miR-15b-5p, mmu-let-7b-5p, mmu-miR-297a-5p, mmu-miR-1955-3p, mmu-miR-532-3p, mmu-miR-582-5p, mmu-miR-291a-3p, mmu-miR-466m-5p, mmu-miR-466f-3p, mmu-miR-3064-5p, mmu-miR-188-3p, mmu-miR-340-5p, mmu-miR-106b-5p, mmu-miR-329-3p, mmu-miR-466o-3p, mmu-miR-205-5p, mmu-miR-136-5p, mmu-miR-3108-5p, mmu-miR-124-3p, mmu-miR-466k, mmu-miR-574-5p, mmu-miR-16-5p, mmu-miR-362-5p,
mmu-miR-298-5p, mmu-miR-22-3p, mmu-miR-669k-3p, mmu-miR-350-3p, mmu-miR-344f-5p, mmu-miR-1199-5p, mmu-miR-206-3p, mmu-miR-290a-5p, mmu-miR-3072-3p, mmu-miR-3087-3p, mmu-miR-30e-5p, mmu-miR-343, mmu-miR-1912-3p, mmu-miR-377-3p, mmu-miR-324-3p, mmu-miR-146a-5p, mmu-miR-137-3p, mmu-miR-466m-3p, mmu-miR-344-3p, mmu-miR-122-5p, mmu-miR-466q, mmu-miR-342-3p, mmu-miR-125a-3p, mmu-miR-875-5p, mmu-miR-188-5p,
mmu-miR-5125, mmu-miR-466h-5p, mmu-miR-17-5p, mmu-miR-3473a, mmu-miR-105, mmu-miR-5127, mmu-miR-1187, mmu-miR-351-5p, mmu-miR-466e-5p, mmu-miR-669f-3p, mmu-miR-181a-5p, mmu-miR-335-3p, mmu-miR-669o-3p, mmu-miR-410-3p, mmu-miR-129-1-3p, mmu-miR-466i-5p, mmu-miR-301b-3p, mmu-miR-467h, mmu-miR-669c-3p, mmu-miR-3089-5p, mmu-miR-425-5p, mmu-miR-3098-3p, mmu-miR-3470a, mmu-miR-467e-5p, mmu-miR-380-3p,
mmu-miR-99b-5p, mmu-miR-666-3p, mmu-miR-27b-3p, mmu-miR-195a-5p, mmu-miR-19b-3p, mmu-miR-467f, mmu-miR-93-5p, mmu-miR-335-5p, mmu-miR-882, mmu-miR-467b-5p, mmu-miR-541-5p, mmu-miR-669a-3p, mmu-miR-27a-5p, mmu-miR-363-5p, mmu-miR-721, mmu-miR-497a-5p, mmu-miR-709, mmu-miR-142a-5p, mmu-miR-297b-5p, mmu-miR-743a-3p, mmu-miR-3064-3p, mmu-miR-130a-3p, mmu-miR-466p-5p, mmu-miR-26a-5p, mmu-miR-10b-5p,
mmu-miR-683, mmu-miR-203-3p, mmu-miR-1906, mmu-miR-669a-3-3p, mmu-miR-346-5p, mmu-miR-466j, mmu-miR-34b-5p, mmu-miR-466d-5p, mmu-miR-302d-3p, mmu-miR-25-3p, mmu-miR-466l-3p, mmu-miR-9-5p, mmu-miR-185-5p, mmu-miR-1894-5p, mmu-miR-302a-3p, mmu-miR-7a-5p, mmu-miR-143-3p, mmu-miR-3085-3p, mmu-miR-743b-3p, mmu-miR-344e-3p, mmu-miR-322-5p, mmu-miR-466n-5p, mmu-miR-362-3p, mmu-miR-301a-3p, mmu-miR-294-3p,
mmu-miR-214-3p, mmu-miR-7b-5p, mmu-miR-129-2-3p, mmu-miR-92a-3p, mmu-miR-291b-3p, mmu-miR-495-3p
